ZNF497 (zinc finger protein 497)
Homo sapiens, ChEA3 tissue library, osteoblast

Content: genes co-expressed with the factor in samples of this tissue

Co-expressed genes (300):
PNMA8B, AC234582.2, OBSCN, MIR1915HG, CCDC102A, HIF3A, SLC22A17, LRRC24, CHST2, CDC42EP5, BCRP1, ITPKC, RP11-329A14.1, ADGRA2, RPL36A-HNRNPH2, OBSCN-AS1, RNASEK-C17orf49, MYPOP, ZBTB16, CHKB-CPT1B, CDIPT, PLD3, SPRY1, KLF15, ACSS1,
FBLN5, TMEM204, PER1, SOX12, SH3BP2, SSPOP, SVEP1, MAOA, PPARG, RASL10B, KLHL29, AMN, SIX5, MAMDC2, POM121L3P, CLDN7, CTF1, COL27A1, TMEM79, PIK3R1, FZD2, NR2F6, CEBPD, SLC26A6, ARMC12,
IP6K3, NYNRIN, GRAMD1A, HOXD11, SLC2A10, OPRL1, FBLN1, GRIA1, CEBPB, TNFSF13B, EDNRB, ACVRL1, SRRM3, OBSL1, FBN2, TRIP10, GAA, CFD, AVIL, MKNK2, PLEKHH3, RNF44, NIPAL4, SLC5A2, RGCC,
HOXA11, TBKBP1, ZNF467, BMF, FMO4, PAPLN, CILP, MEIS3, PISD, MAML3, IRS2, ADM, ANO4, TLE1, CPT1B, LDB1, HDAC7, RP11-162P23.2, ZBTB7A, AEBP1, AGRN, OPN3, SYPL2, ZCCHC3, DKK1,
DPT, GBGT1, EVA1B, HOXC12, SPON2, PTK2B, HOXD10, PRR5, METTL25B, CACNB2, RASSF4, TOB2, ARHGEF25, CST3, GPX3, RP11-1035H13.3, TNIP2, IER5, JUND, ARID3A, TMEM129, MAN2B1, TMEM259, RP11-691N7.6, SOCS1,
SRPX, MTA1, TGFBR3L, CTB-50E14.5, ADAM33, JAK3, ISL2, POM121L1P, TMEM240, CACFD1, PLXND1, HSD17B1P1, BTBD2, SALL1, AGAP3, AC066615.1, PGGHG, SCN1A, CSF1, HEXD, C1QTNF7, C15orf61, CHST7, SBNO2, RRAS,
NAPRT, COL7A1, TNFRSF1A, DAB1, FKBP5, BCL6, SLC75A1, MST1P2, PILRA, ZNF865, TMT1A, DNM1, MKRN1, MIA-RAB4B, OAF, COL18A1, C4B, MTUS1, TMEM35B, CSPG4P5, COL4A5, PLCD3, DRD4, PGS1, BBC3,
RAB11FIP3, ITM2C, ATP8B4, KIFC2, PRICKLE4, SOX13, AKR1C2, ADRA1B, RP11-475E11.9, ZNF775, UCN, HR, IFITM2, IL10RB, NADK, CFAP126, HS3ST4, GPR153, FOXF1, ALG12, GRK5, XPC, CD81, THRA, MAU2,
PPP1R3F, S1PR2, MAGEL2, KLHL38, CTC-260F20.3, SOD3, ADCY3, EVA1C, RASL11A, LEMD2, TECPR2, COL9A2, GJD3, WEE1, MXD4, TIGD5, NPHP3-ACAD11, TNFSF12, NFIA, CTD-3092A11.1, HOXA10, CEL, TSPAN4, ZFTRAF1, BICRA,
MARCHF10, MIB2, HS6ST1P1, RGPD1, RSPO1, SERPING1, WNT11, PCED1A, DDX11L2, SPEG, NKX6-2, SLC10A6, ZNF890P, ANG, GRIN3B, RP13-88F20.1, TWIST1, TMEM25, MARK4, CRTC1, RHOU, PAX3, IL17RC, HAND2, ZER1,
TPRA1, RGPD2, PTCH1, AC004951.5, PLEKHA6, DLG4, NCK2, RNF175, NAXD, TWIST2, C3, NYAP1, ZFP36, RP11-446H18.1, IL6R, DEXI, IRAK3, RGS2, ZNRF2P1, S1PR3, MAP2, HSPB3, EPHB6, TRIM56, TLR9,
FTH1P21, ADH1A, APOD, IRF2BPL, TSC22D3, TPCN1, VGLL4, FBLN2, PEX6, ROM1, FAM20A, ADAMTS7P1, TCIM, FBXL12, TIMP4, PTX3, STARD3, ALDH1A1, CYP7B1, RP11-78F17.3, SLC25A42, RUSF1, EIF3CL, HSPA2, HRH1
